Organism: Sus scrofa
Source: Gene Ontology annotations
Aspect: biological process
Evidence codes: IEA electronic annotation; ISS sequence or structural similarity

Genes annotated directly (3):
- LAMA1 (laminin subunit alpha 1): involved in, IEA
- PHOX2B (paired like homeobox 2B): involved in, IEA
- TCF21 (transcription factor 21): involved in, ISS

Further genes annotated to more specific terms (42):
LOXL3, MSX1, RAB3A, CHD7, NPHP3, CHI3L1, PROX1, YWHAZ, SOX11, BAG6, PKDCC, FGF7, ABCA3, BMPR2, FOXF1, WT1, ERRFI1, SLC23A1, FGF10, NKX2-1, BMP4, WNT11, BMP2, SIX4, MSC,
CTSZ, MMP14, FBN1, RBP4, CCDC40, DNAAF1, CTSH, SMCHD1, FOXJ1, ALDH1A3, PKD1, STRA6, NFIB, RCN3, WFDC2, ITGA3, SFTPD

GO term: respiratory system development
The progression of the respiratory system over time from its formation to its mature structure. The respiratory system carries out respiratory gaseous exchange.
Identifier: GO:0060541
Parent terms: is a system development; is a animal gross anatomical part developmental process
Child terms with annotated genes: lung development (36); nose development (6); trachea development (1); diaphragm development (4)
